# long QT syndrome 16

Organism: Mus musculus
Source: Alliance of Genome Resources disease annotations
Evidence codes: IEA electronic annotation

A long QT syndrome characterized by perinatal onset of markedly prolonged corrected QT (QTc) interval, 2:1 atrioventricular (AV) block, and bradycardia or ventricular tachycardia (torsades de pointes) that has material basis in heterozygous mutation in the CALM3 gene on chromosome 19q13.32. Syncope, cardiac arrest, and sudden death are common.

Associated genes (1):
- Calm3 (calmodulin 3): implicated via orthology, IEA based on CALM3 (Hsa)

Identifier: DOID:0070533
Synonyms: CALM3-RELATED CONDITION; LQT16
Parent terms: is a autosomal dominant disease; is a catecholaminergic polymorphic ventricular tachycardia; is a long QT syndrome
